# Kit signaling pathway

Organism: Homo sapiens
Source: Gene Ontology annotations
Aspect: biological process
Evidence codes: IBA biological aspect of ancestor; IDA direct assay; IEA electronic annotation; ISS sequence or structural similarity

The series of molecular signals initiated by the binding of stem cell factor to the tyrosine kinase receptor KIT on the surface of a target cell, and ending with regulation of a downstream cellular process, e.g. transcription. Stem cell factor (KIT ligand) binding to the receptor Kit mediates receptor dimerization, activation of its intrinsic tyrosine kinase activity and autophosphorylation. The activated receptor then phosphorylates various substrates, thereby activating distinct signaling cascades within the cell that trigger a change in state or activity of the cell.

Genes annotated directly (2):
- KIT (KIT proto-oncogene, receptor tyrosine kinase): involved in, IDA PMID:17662946; IEA; IBA
- FER (FER tyrosine kinase): involved in, ISS; IEA

Identifier: GO:0038109
Synonyms: Kit signalling pathway; SCF signaling pathway; stem cell factor receptor signaling pathway; stem cell factor signaling pathway
Parent terms: is a cell surface receptor protein tyrosine kinase signaling pathway; is a cytokine-mediated signaling pathway; part of cellular response to stem cell factor stimulus
